# ZNF69 (zinc finger protein 69)

Organism: Homo sapiens
Source: ChEA3 tissue library, all tissues
Content: genes co-expressed with the factor in samples of this tissue

Co-expressed genes (300):
ARSDP1, SETX, SYNJ2BP, CELF1, SEC11A, CDC7, HCG22, LCA5, RP11-288G3.4, PTCD3, RP5-961K14.1, PCDHGB3, COMMD9, TPGS2, RANBP6, CCP110, CDRT15, FAF2, AURKA, UBOX5, DDAH1, PGGT1B, RP3-468K18.7, CTD-2514C3.1, MSL3,
TSPAN3, GTF2F2, CTD-2583A14.10, RASGRF2, TGFB2, TMEM87A, C20orf96, FAM114A2, RPSAP13, PRMT3, TADA1, RAI14, POLR1A, RIT1, LYRM2, PPID, PXMP4, PHYH, RAB11FIP1P1, SEC23IP, BCLAF1, HIBCH, GRM3, PLEKHG1, DPY19L3,
PRKXP1, RPL19P20, TXLNA, TRIM35, ZNF233, TAF2, ZFAND6, CALM2, TFB2M, RP11-793H13.10, NEDD1, RP1-76C18.1, SALL1, COG4, BCLAF1P1, PUM2, EFNB2, SERINC5, RP11-1134I14.2, RP11-334A14.2, RHOT1, STX6, PSMG4, AC091492.2, ZNF136,
CENPI, TP53BP1, GALNT1, MRPS9, CTD-2006C1.10, CH17-264B6.3, SSH1, HAT1, RPL5P11, RP11-701I24.1, CH507-42P11.8, NIF3L1, RFTN2, PMS2P5, FSCB, KCTD16, BNIP3P37, ZNF487, SNAP23, PATE4, MAP1B, WBP2NL, NEDD4L, SEC14L3, NPM1P32,
LZTS1, MYSM1, PCDH19, DENND2A, CYP51A1, CTD-2568A17.1, BARX2, PADI2, ANKRD30BP2, ZNF99, ATP6V1G1P7, GPR180, ABCG5, UBE2Q2P16, OTOA, TEDDM1, BRD3, GTF3C2, HTR3B, CDH4, CENPM, B9D2, CTD-2583A14.11, RP11-468E2.2, OR7A17,
ZNF660, DIP2C, RP11-111F16.2, RP11-548H18.2, UBXN7, SCRN1, CNTNAP2, CEP170P1, TRPM4, RP11-144L1.8, FAS, HNRNPCP2, CAP2, RP11-15G8.1, RPL30P11, AC009961.2, ZNF8, CTD-2206N4.4, PBX3, CCDC192, GPX8, GCNT4, MRPL42, MED1, CDH6,
CSRP2, AHCYL2, IDH1, COPS2, RPAP1, RP11-651P23.4, ATP8B5P, RPS2P44, LSM1, DTD1, BUB1, CEACAM22P, ZC3H15, TRMT61B, RPL30P14, LYRM4, RP11-452N17.1, RPL23AP49, MAP7D3, LDHAP3, HDAC2, EFCAB3, ZNF473, GYG2P1, CUEDC2,
NDUFV2P1, DOCK8-AS1, TAF13, SEC31A, CRP, NPM1P6, UGT2A1, VDAC2, RP11-15J10.1, CDC42EP3, RPL34P31, TM2D3, MRPS31, SLC14A2, DCAF10, EFCAB10, MAGEA10, CTC-539A10.7, ULK4P2, ABC14-864958H18.2, RPL23AP82, LNX1, TXNL1, ZNF224, IGFL4,
LBX2, YWHAQP5, KCTD1, UBE2A, SOCS7, BEX4, PMS2P2, EDN1, PIGBOS1, RP11-214O14.1, EPS15P1, PNPLA1, RP6-159A1.2, ANXA2P2, RCN2, PGM5P2, FADS6, ZNF326, ZNF716, DPM1, MDM4, AC012454.4, TCTN2, ZNF713, RP11-134F2.8,
IFT81, PRKAA2, ILF2, DCP1B, FBXO27, STARD4, RAB39B, KIAA1210, CTB-167G5.6, RPL10AP2, NPM1P33, POM121B, TUBAP2, ZNF675, ENAH, SOX6, CIBAR1P2, ARHGEF38, IZUMO2, RP11-346I3.2, BANF1P3, SLC30A9, PMS2P7, STRC, FXYD6,
NPM1P34, CTD-2158P22.4, RP11-749H20.3, MICOS10-NBL1, TPM3P9, AC016712.1, RPL23AP53, SNCAIP, LARP4, AASDHPPT, PAICS, SLC25A13, HSP90AB7P, ATRX, CEP57L1, ABCC13, OLA1P3, CDCA2, CMBL, POU5F2, CSTL1, PAK1IP1, BLOC1S2, BIVM, C8orf34,
ZNF462, PCDH11Y, AKAP9, SLC38A12, BCL2L15, RP11-146N23.1, CEP97, CDK7, ZNF254, RTL6, ZNF93, POLR3F, SCRG1, SHROOM4, SCART1, AC004019.10, NAP1L1P1, CTC-359D24.3, LDHAP4, PON3, DECR1, TMCO1, RP11-229P13.2, CIART, RPL30P3
